Animal Disease Models
Homo sapiens, Rat Genome Database disease ontology annotations

Naturally-occurring or experimentally-induced animal diseases with pathological processes analogous to human diseases.

Identifier: DOID:9006205
Synonyms: Animal Disease Model
Parent terms: is a Animal Diseases
Child terms with annotated genes: Experimental Colitis (72); Experimental Radiation Injuries (28); Experimental Nervous System Autoimmune Disease (194); Experimental Autoimmune Orchitis (5); Experimental Neoplasms (531); Experimental Allergic Asthma (19); Experimental Autoimmune Myocarditis (29); Experimental Arthritis (238); Osteoarthritis, Experimental (19); Experimental Diabetes Mellitus (600); Experimental Autoimmune Uveitis (27); Choroidal Neovascularization, Experimental (3); Experimental Pancreatitis (45); Experimental Seizures (123)
Further genes annotated only to more specific terms: 1230
Evidence codes: EXP inferred from experiment; ISO sequence orthology

Genes annotated directly (200):
- ABCB4 (ATP binding cassette subfamily B member 4): EXP from CTD PMID:16472600
- ABCC6: EXP from CTD PMID:23415960
- ACSL4 (acyl-CoA synthetase long chain family member 4): EXP from CTD PMID:27602772
- AGT: EXP from CTD PMID:34796763
- AHCY: EXP from CTD PMID:27602772
- AHR: EXP from CTD PMID:27869817
- AIF1 (allograft inflammatory factor 1): EXP from CTD PMID:27093858
- AKT1: EXP from CTD PMID:25658812
- ALB (albumin): EXP from CTD PMID:16642209
- ALDH18A1: EXP from CTD PMID:27602772
- ALDH5A1: EXP from CTD PMID:29031482
- ALPL (alkaline phosphatase, biomineralization associated): EXP from CTD PMID:27466191
- ANP32A: EXP from CTD PMID:27602772
- APEX1: EXP from CTD PMID:27602772
- APP (amyloid beta precursor protein): EXP from CTD PMID:12746438
- AQP4 (aquaporin 4): EXP from CTD PMID:27602772
- ARG1: EXP from CTD PMID:27602772
- ARTN: EXP from CTD PMID:27869817
- ATP7A: EXP from CTD PMID:17483305
- ATP7B: EXP from CTD PMID:11803042
- AXIN2: EXP from CTD PMID:29394407
- BDKRB2: EXP from CTD PMID:30685357
- BSCL2: EXP from CTD PMID:25462787
- BZW2: EXP from CTD PMID:27602772
- CACNA1D: EXP from CTD PMID:26831068
- CALCA: EXP from CTD PMID:27093858
- CALY: EXP from CTD PMID:30753204
- CCT5: EXP from CTD PMID:27602772
- CDH2: EXP from CTD PMID:27811057
- CETP: EXP from CTD PMID:28096968
- CLDN11 (claudin 11): EXP from CTD PMID:25911099
- CLN6: EXP from CTD PMID:23789114
- CLN8: EXP from CTD PMID:22302580
- CNR1 (cannabinoid receptor 1): EXP from CTD PMID:23072421
- CNR2: EXP from CTD PMID:27317300
- COL2A1: EXP from CTD PMID:17299831
- CSF3: EXP from CTD PMID:27737899
- CSRP3: EXP from CTD PMID:27602772
- CTNNB1: EXP from CTD PMID:29394407
- CTU1: EXP from CTD PMID:27811057
- CTU2: EXP from CTD PMID:27811057
- DEK: EXP from CTD PMID:27811057
- DHCR7: EXP from CTD PMID:29698737
- DMD: EXP from CTD PMID:22795790
- DSTN (destrin, actin depolymerizing factor): EXP from CTD PMID:29394407
- EIF2B1: EXP from CTD PMID:27602772
- EIF3E: EXP from CTD PMID:27602772
- ELP3 (elongator acetyltransferase complex subunit 3): EXP from CTD PMID:27811057
- ENO1: EXP from CTD PMID:27602772
- ERBB2: EXP from CTD PMID:22302033
- ESR1: EXP from CTD PMID:20962747
- F7: EXP from CTD PMID:21127298
- FAS: EXP from CTD PMID:22536412
- FASN: EXP from CTD PMID:27602772
- FBL: EXP from CTD PMID:27602772
- FKBP11: EXP from CTD PMID:27602772
- FOS: EXP from CTD PMID:27093858
- GAPDH: EXP from CTD PMID:27602772
- GAR1: EXP from CTD PMID:27602772
- GART: EXP from CTD PMID:27602772
- GATA4: EXP from CTD PMID:29394407
- GFAP: EXP from CTD PMID:27093858
- GLI2: EXP from CTD PMID:27585885
- GNPNAT1: EXP from CTD PMID:27602772
- GOLM1: EXP from CTD PMID:27602772
- GPI: ISO from CTD PMID:27602772
- GRIN1 (glutamate ionotropic receptor NMDA type subunit 1): EXP from CTD PMID:27093858
- GRWD1: EXP from CTD PMID:27602772
- H1-10: ISO from CTD PMID:27602772
- H2BC4: EXP from CTD PMID:27602772
- HAND2: EXP from CTD PMID:29394407
- HBB: EXP from CTD PMID:23975182
- HBEGF: EXP from CTD PMID:21937979
- HCN1 (hyperpolarization activated cyclic nucleotide gated potassium channel 1): EXP from CTD PMID:19747469
- HELLS (helicase, lymphoid specific): EXP from CTD PMID:27602772
- HK1: EXP from CTD PMID:27602772
- HK2: EXP from CTD PMID:27602772
- HMGB2: EXP from CTD PMID:27602772
- HNRNPA1: EXP from CTD PMID:27602772
- IDH2: EXP from CTD PMID:27469509
- IFIT3: EXP from CTD PMID:36071497
- IFNG: EXP from CTD PMID:16845661
- IL10: EXP from CTD PMID:27580383
- IL1B: EXP from CTD PMID:27093858
- IMPDH2: EXP from CTD PMID:27602772
- IPO4: EXP from CTD PMID:27602772
- IPO5: EXP from CTD PMID:27602772
- IRAK4: EXP from CTD PMID:28003376
- ITPR3: EXP from CTD PMID:37047547
- KL: EXP from CTD PMID:25550330
- KNG1: EXP from CTD PMID:30685357
- KPNA2: EXP from CTD PMID:27602772
- KRAS: EXP from CTD PMID:26390243
- LDHA: EXP from CTD PMID:27602772
- LEF1: EXP from CTD PMID:27811057
- LEPR: EXP from CTD PMID:35235096
- LMNB1: EXP from CTD PMID:27602772
- MAPK1: EXP from CTD PMID:27093858
- MAPK3: EXP from CTD PMID:27093858
- MAPK8: EXP from CTD PMID:27093858
- MAPK9: EXP from CTD PMID:27093858
- MAPT: EXP from CTD PMID:24556215
- MECP2: EXP from CTD PMID:28592917
- MET: EXP from CTD PMID:32045588
- MIR219A1: EXP from CTD PMID:35962723
- MMP9 (matrix metallopeptidase 9): EXP from CTD PMID:21051829
- MRE11: ISO from CTD PMID:27602772
- MRPL12: EXP from CTD PMID:27602772
- MRPS5: EXP from CTD PMID:27602772
- MX1: EXP from CTD PMID:36071497
- MYBPC3: EXP from CTD PMID:25566086
- MYC: EXP from CTD PMID:27602772
- MYH6: EXP from CTD PMID:31078745
- NAA10: EXP from CTD PMID:27602772
- NFE2L2: EXP from CTD PMID:27012417
- NOP56: EXP from CTD PMID:27602772
- NOP58: EXP from CTD PMID:27602772
- NPHP3: EXP from CTD PMID:12089381
- NPM1 (nucleophosmin 1): EXP from CTD PMID:27602772
- NPM3: EXP from CTD PMID:27602772
- NPPB: EXP from CTD PMID:29394407
- NR1H4: EXP from CTD PMID:29142166
- NUCLEOLIN: EXP from CTD PMID:27602772
- NUDT21: EXP from CTD PMID:27602772
- NUS1 (NUS1 dehydrodolichyl diphosphate synthase subunit): EXP from CTD PMID:33812996
- P2RX7: EXP from CTD PMID:27466191
- PABPC4: EXP from CTD PMID:27602772
- PCBD1: EXP from CTD PMID:27602772
- PDE6B: EXP from CTD PMID:17213800
- PIGN: EXP from CTD PMID:27602772
- PIM1: EXP from CTD PMID:25812446
- PKD1: EXP from CTD PMID:25877301
- POLR1D: EXP from CTD PMID:27602772
- PPAN: EXP from CTD PMID:27602772
- PRKCG: EXP from CTD PMID:27093858
- PRKN: EXP from CTD PMID:15882845
- PSAT1: EXP from CTD PMID:27602772
- PSEN1: EXP from CTD PMID:16651627
- PTH: EXP from CTD PMID:30639440
- RANGRF: EXP from CTD PMID:27602772
- RAX (retina and anterior neural fold homeobox): EXP from CTD PMID:27941970
- RCL1: EXP from CTD PMID:27602772
- RFC4 (replication factor C subunit 4): EXP from CTD PMID:27602772
- RHOA: EXP from CTD PMID:25783350
- ROCK2: EXP from CTD PMID:29394407
- RPL10A: EXP from CTD PMID:27602772
- RPL13A: EXP from CTD PMID:27602772
- RPL27A: EXP from CTD PMID:27602772
- RPL36A: EXP from CTD PMID:27602772
- RPSA: EXP from CTD PMID:27602772
- RRM1 (ribonucleotide reductase catalytic subunit M1): EXP from CTD PMID:27602772
- RRM2: EXP from CTD PMID:27602772
- RRS1: EXP from CTD PMID:27602772
- RSAD2 (radical S-adenosyl methionine domain containing 2): EXP from CTD PMID:36071497
- S100A10: EXP from CTD PMID:21682946
- S100B: EXP from CTD PMID:12888777
- SATB1: EXP from CTD PMID:27602772
- SERPINE1: EXP from CTD PMID:21051829
- SFXN1: EXP from CTD PMID:27602772
- SH3PXD2B (SH3 and PX domains 2B): EXP from CTD PMID:28719234
- SHMT1: EXP from CTD PMID:27602772
- SLC15A2: EXP from CTD PMID:27602772
- SLC19A1: EXP from CTD PMID:27602772
- SLC29A1: EXP from CTD PMID:27567601
- SLC4A4: EXP from CTD PMID:27602772
- SLC4A7: EXP from CTD PMID:27602772
- SMARCC1: EXP from CTD PMID:27602772
- SNCA: EXP from CTD PMID:21892157
- SNORD22: EXP from CTD PMID:27602772
- SNRPG: EXP from CTD PMID:27602772
- SOD1: EXP from CTD PMID:12586733
- SRM: EXP from CTD PMID:27602772
- SRR: EXP from CTD PMID:27602772
- STAT3: EXP from CTD PMID:25812446
- STK39: EXP from CTD PMID:27602772
- STRBP: EXP from CTD PMID:27602772
- SUCLG2: EXP from CTD PMID:27602772
- TBX20: EXP from CTD PMID:29394407
- TCF7L2 (transcription factor 7 like 2): EXP from CTD PMID:29394407
- TFAM: EXP from CTD PMID:28595911
- TG: EXP from CTD PMID:30373627
- TGFBR1 (transforming growth factor beta receptor 1): EXP from CTD PMID:27228633
- TIMM10: EXP from CTD PMID:27602772
- TIMM8A: ISO from CTD PMID:27602772
- TIMP1: EXP from CTD PMID:21051829
- TK1: EXP from CTD PMID:27602772
- TNF: EXP from CTD PMID:27093858
- TOMM40: EXP from CTD PMID:27602772
- TOP2A: EXP from CTD PMID:27602772
- TP53: ISO from CTD PMID:23873029
- TPI1 (triosephosphate isomerase 1): EXP from CTD PMID:27602772
- TTPA: EXP from CTD PMID:11095717
- TYMS: EXP from CTD PMID:27602772
- UCK2: EXP from CTD PMID:27602772
- VCP: EXP from CTD PMID:25884947
- VIM: EXP from CTD PMID:16831193
- WNT11: EXP from CTD PMID:25783350
- XAF1: EXP from CTD PMID:36071497
- XRCC5: EXP from CTD PMID:27602772
- XRCC6: EXP from CTD PMID:27602772
